Organism: Drosophila melanogaster
Source: Alliance of Genome Resources curated wild-type expression

Genes expressed here (20):
- Apc (APC-like): (third instar larval stage, immunohistochemistry) PMID:12842007
- by (blistery): (embryonic stage 16, RNA in situ) PMID:15030759; (embryonic stage 16, in situ reporter) PMID:15030759; 2 more
- Cdep (Chondrocyte-derived ezrin-like domain containing protein): (prepupal stage P3, RNA in situ) PMID:20851182
- Dg (Dystroglycan): (embryonic stage 14, RNA in situ) PMID:18820475
- drm (drumstick): (prepupal stage P3, RNA in situ) PMID:20851182
- Eb1 (Eb1): (third instar larval stage, immunohistochemistry) PMID:12842007
- Fmr1 (Fragile X messenger ribonucleoprotein 1): (embryonic stage 17, immunohistochemistry) PMID:12460546; (embryonic stage 16, immunohistochemistry) PMID:12460546
- gcm (glial cells missing): (embryonic stage 12, in situ reporter) PMID:23276603
- Gyc76C (Guanylyl cyclase at 76C): (embryonic stage 15, RNA in situ) PMID:23213443
- how (held out wings): (first instar larval stage, in situ reporter) PMID:12842007; (second instar larval stage, in situ reporter) PMID:12842007; 1 more
- Lrt (Leucine-rich tendon-specific protein): (embryonic stage 16, immunohistochemistry) PMID:19793885; (embryonic stage 16, RNA in situ) PMID:19793885
- mys (myospheroid): (third instar larval stage, immunohistochemistry) PMID:12842007
- odd (odd skipped): (prepupal stage P3, in situ reporter) PMID:30796048
- shot (short stop): (larval stage, immunohistochemistry) PMID:22982669; (embryonic stage 14, immunohistochemistry) PMID:20332154; 7 more
- slow (slowdown): (embryonic stage 16, RNA in situ) PMID:20110313; (embryonic stage 15, RNA in situ) PMID:20110313; 1 more
- sr (stripe): (adult stage, in situ reporter) PMID:22147953; (pharate adult stage P11, in situ reporter) PMID:11076753; 20 more
- Tsp (Thrombospondin): (embryonic stage 16, RNA in situ) PMID:17482800; (dorsal closure stage, immunohistochemistry) PMID:17314133; 8 more
- Tsp42Ef (Tetraspanin 42Ef): (third instar larval stage, in situ reporter)
- tx (taxi): (embryonic stage 15, RNA in situ) PMID:8196652; (embryonic stage 16, RNA in situ) PMID:8196652; 6 more
- wech (wech): (embryonic stage 17, immunohistochemistry) PMID:18327251; (embryonic stage 16, immunohistochemistry) PMID:18327251

Structure: tendon cell
Epidermal cell that forms part of one end a muscle and connects it to an attachment site (Schweitzer et al., 2010). It attaches to a muscle cell via a myotendinous junction composed of hemiadherens junctions and extracellular matrix (Schweitzer et al., 2010). The attachment of the tendon cell to the cuticle relies on interdigitating hemidesmosomes in this cell that are closely associated with tonofibrils embedded in the cuticle.
Identifier: FBbt:00005090
Synonyms: EMA cell; epidermal muscle attachment cell; tenocyte
Parent terms: is a epidermal cell; part of somatic muscle
Child terms with annotated genes: embryonic/larval tendon cell (1)
